# cone dystrophy 3

Organism: Homo sapiens
Source: GenCC gene-disease validity submissions

Genes (1):
- GUCA1A (guanylate cyclase activator 1A): definitive (autosomal dominant, ClinGen) PMID:9425234 PMID:15790869; strong (autosomal dominant, Labcorp Genetics (formerly Invitae)) PMID:9702199 PMID:11146732; definitive (autosomal dominant, G2P); strong (autosomal dominant, PanelApp Australia) PMID:9425234 PMID:11146732

Identifier: MONDO:0011193
